# Vibrio cholerae infection pathway

Organism: Homo sapiens
Source: Rat Genome Database Pathway Ontology annotations
Evidence codes: IEA electronic annotation

Vibrio cholerae disease is an infection of the small intestine resulting in dehydration and electrolyte imbalance which in some cases can cause death. Cholera toxin, is one the main virulence factors of the Gram-negative Vibrio cholerae bacterium which, together with other virulence factors can invade the host.

Genes annotated directly: IEA from KEGG (54):
- ACTB (actin beta)
- ACTG1 (actin gamma 1)
- ADCY3 (adenylate cyclase 3)
- ADCY9 (adenylate cyclase 9)
- ARF1 (ARF GTPase 1)
- ATP6AP1 (ATPase H+ transporting accessory protein 1)
- ATP6V0A1 (ATPase H+ transporting V0 subunit a1)
- ATP6V0A2 (ATPase H+ transporting V0 subunit a2)
- ATP6V0A4 (ATPase H+ transporting V0 subunit a4)
- ATP6V0B (ATPase H+ transporting V0 subunit b)
- ATP6V0C (ATPase H+ transporting V0 subunit c)
- ATP6V0D1 (ATPase H+ transporting V0 subunit d1)
- ATP6V0D2 (ATPase H+ transporting V0 subunit d2)
- ATP6V0E1 (ATPase H+ transporting V0 subunit e1)
- ATP6V0E2 (ATPase H+ transporting V0 subunit e2)
- ATP6V1A (ATPase H+ transporting V1 subunit A)
- ATP6V1B1 (ATPase H+ transporting V1 subunit B1)
- ATP6V1B2 (ATPase H+ transporting V1 subunit B2)
- ATP6V1C1 (ATPase H+ transporting V1 subunit C1)
- ATP6V1C2 (ATPase H+ transporting V1 subunit C2)
- ATP6V1D (ATPase H+ transporting V1 subunit D)
- ATP6V1E1 (ATPase H+ transporting V1 subunit E1)
- ATP6V1E2 (ATPase H+ transporting V1 subunit E2)
- ATP6V1F (ATPase H+ transporting V1 subunit F)
- ATP6V1G1 (ATPase H+ transporting V1 subunit G1)
- ATP6V1G2 (ATPase H+ transporting V1 subunit G2)
- ATP6V1G3 (ATPase H+ transporting V1 subunit G3)
- ATP6V1H (ATPase H+ transporting V1 subunit H)
- CFTR (CF transmembrane conductance regulator)
- ERO1A (endoplasmic reticulum oxidoreductase 1 alpha)
- GNAS (GNAS complex locus)
- KCNQ1 (potassium voltage-gated channel subfamily Q member 1)
- KDELR1 (KDEL endoplasmic reticulum protein retention receptor 1)
- KDELR2 (KDEL endoplasmic reticulum protein retention receptor 2)
- KDELR3 (KDEL endoplasmic reticulum protein retention receptor 3)
- MUC2 (mucin 2, oligomeric mucus/gel-forming)
- PDIA4 (protein disulfide isomerase family A member 4)
- PLCG1 (phospholipase C gamma 1)
- PLCG2 (phospholipase C gamma 2)
- PRKACA (protein kinase cAMP-activated catalytic subunit alpha)
- PRKACB (protein kinase cAMP-activated catalytic subunit beta)
- PRKACG (protein kinase cAMP-activated catalytic subunit gamma)
- PRKCA (protein kinase C alpha)
- PRKCB (protein kinase C beta)
- PRKCG (protein kinase C gamma)
- PRKX (protein kinase cAMP-dependent X-linked catalytic subunit)
- SEC61A1 (SEC61 translocon subunit alpha 1)
- SEC61A2 (SEC61 translocon subunit alpha 2)
- SEC61B (SEC61 translocon subunit beta)
- SEC61G (SEC61 translocon subunit gamma)
- SLC12A2 (solute carrier family 12 member 2)
- TCIRG1 (T cell immune regulator 1, ATPase H+ transporting V0 subunit a3)
- TJP1 (tight junction protein 1)
- TJP2 (tight junction protein 2)

Identifier: PW:0001039
Parent terms: is a infectious disease pathway
